# protein N-linked glycosylation

Organism: Aspergillus nidulans FGSC A4
Source: Gene Ontology annotations
Aspect: biological process
Evidence codes: IBA biological aspect of ancestor; IEA electronic annotation; ISS sequence or structural similarity

A protein glycosylation process in which a carbohydrate or carbohydrate derivative unit is added to a protein via the N4 atom of an asparagine residue.

Genes annotated directly (1):
- alg8: involved in, IEA; ISS

Genes annotated directly: involved in, IBA (21):
sec53, ANIA_01620, ANIA_07534, ANIA_01683, ANIA_02626, ANIA_10118, ANIA_01082, ANIA_01455, ANIA_04747, alg10, ANIA_03588, ANIA_08986, ANIA_04716, ANIA_10041, ANIA_11141, ANIA_04623, ANIA_07472, ANIA_04395, ANIA_01969, ANIA_07672, ANIA_10265

Genes annotated directly: involved in, IBA; IEA (5):
- ANIA_04031 (dolichyl-diphosphooligosaccharide-protein glycotransferase subunit epsilon)
- ANIA_04683 (dolichyl-diphosphooligosaccharide-protein glycotransferase subunit beta)
- ANIA_06610 (dolichyldiphosphatase)
- ANIA_07562 (putative alpha-1,6-mannosyltransferase subunit)
- cwh41 (mannosyl-oligosaccharide glucosidase)

Genes annotated directly: involved in, IEA (4):
ANIA_06286, alg3, ANIA_07715, ANIA_05888

Further genes annotated to more specific terms (14):
ANIA_11234, ANIA_01502, ANIA_04947, ANIA_06992, ANIA_10935, ANIA_10702, ANIA_02752, ANIA_07425, ANIA_11054, ANIA_05736, ANIA_05725, ANIA_04864, ANIA_04071, ANIA_06874

Identifier: GO:0006487
Synonyms: protein amino acid N-linked glycosylation
Parent terms: is a glycoprotein biosynthetic process
Child terms with annotated genes: dolichol-linked oligosaccharide biosynthetic process (15); N-glycan processing (6)
